Organism: Homo sapiens
Source: Probes & Drugs

Targets (7):
- SMN1 (survival of motor neuron 1, telomeric): biochemical pActivity 4.65
- DYRK1A (dual specificity tyrosine phosphorylation regulated kinase 1A): biochemical pActivity 5.7
- CLK1 (CDC like kinase 1): biochemical pActivity 5.69
- NPC1 (NPC intracellular cholesterol transporter 1): biochemical pActivity 6.0
- RAB9A (RAB9A, member RAS oncogene family): biochemical pActivity 5.45
- ALDH1A1 (aldehyde dehydrogenase 1 family member A1): biochemical pActivity 4.6
- RORC (RAR related orphan receptor C): biochemical pActivity 5.6

Compound: WAY-347759
